ZFP42 (ZFP42 zinc finger protein)
Homo sapiens, ChEA3 tissue library, brain

Content: genes co-expressed with the factor in samples of this tissue

Co-expressed genes (300):
EPHA1, CRIPTO, L1TD1, POU5F1, VRTN, ORM2, APELA, NKX1-2, H4C6, PIM2, G3BP1, DNMT3B, PRDM14, AP1M2, SINHCAF, CYP2S1, ZNF286A, GSTP1, FOXA3, LIN28A, ZSCAN10, NR6A1, NANOG, RP5-1155K23.4, TRA2A,
THRAP3, SLC16A1, ANKRD10, CNOT9, CSNK1A1, PPP6R3, LDHAL6CP, TCF23, HSP90AB1, ARID2, PTBP2, H4C16, ROR1, AASS, EIF4E, LSM12, ARHGAP28, TMEM236, SET, SAR1A, TOR1AIP2, USP44, RDH16, EIF2S3, TMEM41B,
CCNC, MMS22L, ESRP1, SACK1F, TGFBR1, PAFAH1B2, ZNF121, NUP107, LDHB, EFCAB3, BAG4, ZNF850, P2RX1, TMEM33, GALR1, TRIM59, TNFRSF9, ACSM2A, H2BC10, NUGGC, OLA1P3, XRCC5, CASP2, CXADR, IKZF3,
ANKLE1, DMKN, NUP43, STRN3, C18orf54, PTPN7, NIBAN3, SKIDA1, TMEM154, CSH1, FBXO48, CCNG1, ANP32E, OCLN, MTPAP, PAN3, MTF2, F11R, INTS6, KCNK6, PRRG4, SERPINB9, H4C13, H2BC14, PDE6A,
MOCOS, LYL1, HELB, GCNT2, ARF6, AMD1P4, FGF4, SLC30A2, AL365202.1, UGT2A1, CDH1, SDR42E1, RP11-307A17.2, RP11-153M7.3, SLX4IP, HPSE, ADH4, FCRL2, TMEM209, MRPL42, RANBP17, CSE1L, TENT5B, LINC02898, TRIM71,
LCLAT1, PRDX1, SLFN12L, CABP4, FANCD2, TPH2, RO60, PARPBP, PSMA4, CLDN6, NCMAP, RP1-76C18.1, MCOLN3, KIR3DX1, THUMPD1, C13orf42, H4C14, HEATR1, PRSS8, TLK1, PLIN5, GGT6, RP11-572P18.1, SBNO1, MDM4,
CASP14, SRSF6, TOB1, CHP1, GCSAML, REST, MYOM3, SALL4, IZUMO1, C6orf132, NXNL2, HSD17B2, CRX, PKD1L2, ABHD12B, CCDC38, H3C13, RP5-1000K24.2, PRKCI, HCAR1, ATP6V0D2, RNASE11, RP11-10O17.1, UBE2G1, IYD,
CTCFL, SPATA6L, CAPZA1, H2BC12, ZNF518B, DELEC1, ZNF716, PRTG, CKS2, SKIL, DCP2, ARHGAP15, MIER1, TECRL, FHDC1, G2E3, H3C6, HTRA4, NECTIN4, PSTPIP1, F2RL3, USHBP1, H3C11, ARHGAP8, PSMD11,
NLRP2, SIGLEC10, EIF3E, RP11-203I2.2, TNFRSF8, TBL1XR1, HTN1, SPN, ATP8B3, CNMD, OTUD6A, CTC-359D24.3, TMEM40, LBR, TCAF2, DCLRE1C, ADGRE2, UGT3A2, RP11-568K15.1, ZNF284, RP4-635E18.9, C4BPB, PPP1CB, GADL1, HYAL4,
LYPLA1, ALPG, AKR1B15, UGT1A1, ALPK1, RP11-286N22.8, PSMB5, MCOLN2, ARID3B, RAB19, PSMA2, OR7D2, TMPRSS4, PSMB1, TNFAIP8, SLC22A25, PHIP, EYA3, TMPRSS13, ANGPT4, RAB17, SLC2A3, MEIOC, BARD1, ZNF217,
LIN28B, HMGA2, SHISAL2A, MAPK1IP1L, ILF2, NUP155, MCM3, SEC14L6, AKAP13, C1orf167, SRSF3, HTN3, PARP15, DPPA4, AIMP2, RP11-74M13.4, RP11-386I23.1, CFAP69, LRRC74B, HSPD1, JARID2, H2BC9, TRAPPC3L, C4orf36, WDHD1,
ACSM2B, CCL28, TNFSF15, DAAM1, RHEX, ZNF969P, EPPIN, XKR5, CTC-281F24.3, ECEL1P1, SLFN13, CATSPERB, SRSF10, TPTE2P2, ZNF518A, EEF1A1P6, CPN2, G6PC1, H2BC13, HNRNPH1, SLC5A5, AP002962.1, VASH2, CCL1, CBX5
